Organism: Homo sapiens
Source: CellMarker 2.0
Tissue: Colon
Condition: normal

Marker genes (5):
- CD36 (CD36 molecule (CD36 blood group)): experiment (PMID 35139155)
- CDH5 (cadherin 5): reported as CD144; experiment (PMID 32841595)
- KDR (kinase insert domain receptor): experiment (PMID 32841595)
- MEOX1 (mesenchyme homeobox 1): experiment (PMID 32841595)
- PECAM1 (platelet and endothelial cell adhesion molecule 1): reported as CD31; experiment (PMID 32841595, 35139155)

Cell type: Endothelial cell, Colon
Cell Ontology: CL:0000115
Papers: Differentiation of Human Intestinal Organoids with Endogenous Vascular Endothelial Cells. Developmental cell 2020 (PMID 32841595) | Single-cell transcriptomic analysis of human colonic macrophages reveals niche-specific subsets. The Journal of experimental medicine 2022 (PMID 35139155)
